# Early neuromesodermal progenitor cell, Embryonic stem cell

Organism: Mus musculus
Source: CellMarker 2.0
Tissue: Embryonic stem cell
Condition: normal

Marker genes (1):
- Sox2 (SRY (sex determining region Y)-box 2): experiment (PMID 35090587)

Papers: Reconstruction of dynamic regulatory networks reveals signaling-induced topology changes associated with germ layer specification. Stem cell reports 2022 (PMID 35090587)
